congenital nonspherocytic hemolytic anemia 6
Homo sapiens, Alliance of Genome Resources disease annotations

A congenital nonspherocytic hemolytic anemia a mild form of glutathione synthetase deficiency characterized by hemolytic anemia and deficiency in GSH that is limited to the red blood cells, with nucleated cells able to maintain normal or near normal expression levels that has material basis in homozygous or compound heterozygous mutation in GSS on chromosome 20q11.22.

Identifier: DOID:0112252
Synonyms: CNSHA6; glutathione synthetase deficiency of erythrocytes; glutathione synthetase deficiency without 5-oxoprolinuria; GSSDE; hemolytic anemia due to glutathione synthetase deficiency; hemolytic anemia due to glutathione synthetase deficiency of erythrocytes
Parent terms: is a autosomal recessive disease; is a glutathione synthetase deficiency; is a congenital nonspherocytic hemolytic anemia
Evidence codes: IAGP association of genotype and phenotype

Associated genes (1):
- GSS (glutathione synthetase): implicated, IAGP
